Microtus tatricus: curated Gene Ontology annotations
Source: UniProt-GOA
Evidence codes: ISS sequence or structural similarity

mitochondrial inner membrane (cellular component, GO:0005743)
- MT-CYB (Cytochrome b): located in, ISS
